# NANOGP8 (Nanog homeobox retrogene P8)

Organism: Homo sapiens
Source: ChEA3 tissue library, osteoblast
Content: genes co-expressed with the factor in samples of this tissue

Co-expressed genes (300):
RP11-802O23.4, TRAJ1, HSPE1P20, RP11-757H14.2, FAF2P1, RP11-12A20.13, AC005094.2, RP11-520B13.8, RP11-758B24.1, AC109815.2, LSM3P3, RPS7P2, SPACA1, SHISA2, TUBA3GP, NPHS2, RP5-967N21.2, RP11-179H18.8, CH17-64J14.6, RP11-356M20.2, AC004066.2, MTND4P14, DKK2, RP11-731J8.1, LSP1P2,
HMGN2P16, RPEL1, SLC7A2, RPS23P9, RGS5, PATE3, MTND4P34, CH507-42P11.1, SELE, RP11-414C16.1, LOC102724560, BNIP3P20, TRIM49C, AC006499.5, RP11-47G11.2, CTA-440B3.1, ANKRD20A7P, RP11-1084J3.1, ATP5MC1P5, HNRNPLP2, OR1J1, RP11-263I1.1, RP11-688D15.1, GGTLC5P, VN1R13P,
RP1-209B5.2, AC093063.2, AC138517.6, EPPIN-WFDC6, GJA1, CRYAA, UQCRBP2, MTATP6P26, RP11-41L14.1, POU1F1, RP11-126M14.1, SSU72L2, AC013470.8, RP11-12A20.10, RP5-878I13.2, RPL38P3, PCNPP1, YWHAZP7, HMGN1P38, ST6GALNAC5, CTD-2302E22.5, TET3, RP11-244N20.7, RP1-28C20.1, TDRD5,
CHRM1, RP11-303G3.6, PRELID3BP10, ZFPM2, HRC, AC012362.3, DUSP16, NKX6-1, PRSS51, RPSAP25, MLLT10P2, RP11-205M3.1, AF146191.6, RP11-57C19.6, WFDC6, RP11-165N19.2, FRG2EP, AC006499.2, LDHC, CHRNA6, MEAF6P1, TFDP3, RPL18AP8, RP11-747H12.7, RP1-62D2.4,
AIG1P1, ZNF594, RP11-438J1.1, GCSAM, KB-1582A10.1, PCNPP4, ASS1P5, C3orf36, UBA52P5, PHACTR2, ZIC3, WNK3, RP11-9M16.3, RP11-420K14.1, RP11-51L5.7, RPS7P9, CEP57L1P1, CTD-2312P21.1, SEC11B, NUDT19P4, RP11-4K3__A.3, USP9YP21, FOXI1, RP11-598O8.1, SYT15,
RP1-21O18.3, RP11-40A7.2, LRRC4C, MTCO3P11, EIF2S2P2, FAM209B, RP11-369G6.2, LL0XNC01-73E8.1, SPINT2, RP11-57C13.5, CTC-224D3.1, RP11-290D2.5, GTF3AP1, BTF3L4P3, TMPPE, RP11-93H10.1, RP11-726G23.2, BLTP3A, AF224669.3, HHIP, AC098592.7, RPS10P14, TRIM50, RP11-440G2.2, MTCO3P4,
MTND4P4, RP11-101P17.14, SMC4P1, WBP1LP4, GABRB1, GAP43, RP6-29D12.3, AC005741.2, RP11-31H5.1, ASPG, RP11-382J24.2, AMTN, ALG1L1P, AC067940.1, LRP6, SULT1C2P2, CDK2AP2P2, TRIM26BP, GAPDHP45, CTD-2410N18.1, CST13P, COX4I1P2, AQP7P4, PLS3, ITPR2,
KDM5B, FLNA, GXYLT1P5, RC3H2, C3orf22, KB-1433G4.1, RP4-673D20.4, UBE2CP2, RPL21P50, ZIC2, RP11-696L21.2, ZBTB5, PSMC1P12, RP11-793K1.1, EIF1P6, ABHD17AP5, GS1-309P15.4, CNN2P12, TAS2R60, EEF1GP3, LDB3, AC011742.5, RP11-439A17.5, MTND2P24, POU4F3,
RP11-157L3.9, ZIC5, TAFA1, MTCO1P27, RP13-228J13.5, NKAIN3, AC017080.1, CTD-2269E23.4, CTD-3066C23.1, OR9M1P, TMEM207, ZNF736P11Y, RP11-857B24.3, IGKV1D-35, HYOU1, KRT18P33, RP1-90J4.3, RP11-439I14.3, RP11-492C2.1, RP11-459O16.7, EXOC7P1, LPAR5, RP11-313E4.1, RP11-278L15.4, ABC7-42404400C24.1,
SLC1A4, RP5-875H3.2, AC007618.3, CTD-2313D3.1, ZNF491, RP11-548K12.5, RP11-712C7.2, SNRPGP1, LUZP2, CTD-2197M16.1, RP3-323B6.1, H3P26, RP11-325K19.3, RP11-706O15.8, PRYP6, OR5M11, SEMA3D, RP11-417B4.3, RPL31P35, PLEKHA8, HNRNPA1P39, PPM1H, AC092835.2, RP11-169L17.5, RANP5,
MT1CP, UBE2V1P5, NPM1P19, RP11-19P22.6, XXBAC-BPGBPG24O18.1, RABGAP1, RP11-351O1.3, IGHV3-43, CTD-2525I3.8, AXDND1, TRBC1, RP11-193F5.4, RP11-1085N6.1, XIAP, RP11-409O11.3, RP11-307P22.1, RP11-30H9.1, SOCS7, RPL31P33, RPL23AP76, CNOT6LP1, CTB-147N14.4, RP11-22B10.3, NPY4R, RPL7P7,
ZFP30, RP11-20I23.1, SNRPCP8, RPL31P60, RP11-674I16.2, RP11-98D18.7, AC018892.9, SELENOWP1, OR51S1, GAPDHP62, RP11-289K10.1, FAM27E3, BDH2P1, AC133965.1, CTD-2138O14.1, RPL7P18, KIF2B, AC079834.1, RP11-810K23.10, RPL23AP51, PLVAP, AMMECR1, KRT18P39, RP11-15J10.9, SLCO2A1
